Organism: Macaca mulatta
Source: Gene Ontology annotations
Aspect: molecular function
Evidence codes: IBA biological aspect of ancestor; IEA electronic annotation

Genes annotated directly (1):
- CDO1: enables, IEA; IBA

GO term: cysteine dioxygenase activity
Catalysis of the reaction: L-cysteine + O2 = 3-sulfino-L-alanine + H+.
Identifier: GO:0017172
Parent terms: is a oxidoreductase activity, acting on single donors with incorporation of molecular oxygen, incorporation of two atoms of oxygen
